Gene group: Cytohesins (CYTH)
Species: Homo sapiens
Database: HGNC gene groups
Identifier: HGNC group 1946
Parent terms: subgroup of Sec7 family

Members (4):
CYTH4 CYTH3 CYTH2 CYTH1
